# Nance-Horan syndrome ORPHA:627

Organism: Homo sapiens
Source: Enrichr library Orphanet Augmented 2021
Set type: genes associated with a disease
Resource: http://www.orphadata.org/

Genes (101):
CACHD1 TENM3 TPBG SIPA1L2 ASAP2 ARHGAP32 TJP1 SPOCK1 LIMCH1 MYOF EPHA2 CTBP2 PALLD MARCKS PARVA NRG1 SORCS2 SASH1 DST PSD3 CASK AMOTL2 AFAP1 NUAK1 PTPN13
CDC42BPB WWC2 PBX1 PTGFRN PCDH7 HSPA12A CALD1 WLS FAT4 ZNF532 AHNAK2 KIF13A LPAR1 NMNAT2 GLIS3 EXT1 SEMA3C YAP1 SH3PXD2B PAM RASAL2 HTRA1 ZNF462 KITLG SEPTIN10
SH3BP4 DLG5 CAMSAP2 DSP FSTL1 JAG1 PTPRK APP SNX7 MYO10 RAPH1 TANC2 SCARA3 SH3RF1 NHS NTN4 EGFR IGF1R SBF2 PLXNA2 EFEMP1 MARK1 PRICKLE2 ITSN1 FKBP9
TEAD1 RND3 LRP1 NCKAP1 EDIL3 CTTNBP2NL DZIP1L PPL ANTXR1 EXOC6B WDFY3 LYPD6 ARHGEF10L CC2D2A DOCK1 DYNC2H1 TRIO TRIM2 SERTAD4 ATP9A COL12A1 EPHB2 COL4A1 CUEDC1 GLI2
FMNL2
